TG(18:2(9Z,12Z)/22:1(13Z)/22:5(7Z,10Z,13Z,16Z,19Z))
Homo sapiens, Harmonizome dataset HMDB Metabolites of Enzymes

Link: http://www.hmdb.ca/metabolites/HMDB52603
Set type: metabolite
Association: protein-metabolite associations by manual literature curation
Measurement: association by literature curation

Genes (34):
APOA1, APOA4, APOA5, APOB, APOC3, APOE, CD36, CEL, CES1, CETP, CPT1A, CPT1B, CPT2, DGAT1, DGAT2, LIPA, LIPC, LIPE, LIPF, LIPG, LPL, MGLL, MOGAT1, MOGAT2, MOGAT3,
MTTP, P4HB, PLB1, PNLIP, PNLIPRP1, PNLIPRP2, PNPLA3, PNPLA4, SLC27A1
